Organism: Mus musculus
Source: miEAA, GO Annotations indirect mature

microRNAs (16):
- mmu-miR-124-3p
- mmu-miR-124-5p
- mmu-miR-126a-3p
- mmu-miR-126a-5p
- mmu-miR-145a-5p
- mmu-miR-17-5p
- mmu-miR-1903
- mmu-miR-202-3p
- mmu-miR-202-5p
- mmu-miR-3059-5p
- mmu-miR-343
- mmu-miR-3473c
- mmu-miR-491-5p
- mmu-miR-5129-5p
- mmu-miR-669n
- mmu-miR-712-5p

microRNA set: astrocyte fate commitment (GO:0060018)
